microRNA set: NONHSAG049159
Species: Homo sapiens
Database: miEAA, NPInter precursor

microRNAs (3):
- hsa-mir-191
- hsa-mir-107
- hsa-mir-6838
